Organism: Arabidopsis thaliana
Source: Gene Ontology annotations
Aspect: molecular function
Evidence codes: IBA biological aspect of ancestor; IDA direct assay; IEA electronic annotation; IMP mutant phenotype

Genes annotated directly (3):
- PSD1: enables, IMP PMID:17449644; IEA; IBA
- PSD2: enables, IDA PMID:11461929; IMP PMID:11461929; IEA
- PSD3: enables, IDA PMID:17449644; IEA

GO term: phosphatidylserine decarboxylase activity
Catalysis of the reaction: H+ + phosphatidyl-L-serine = CO2 + phosphatidylethanolamine.
Identifier: GO:0004609
Parent terms: is a carboxy-lyase activity
